Opsoclonus
Homo sapiens, Human Phenotype Ontology gene annotations

Bursts of large-amplitude multidirectional saccades without intersaccadic interval

Identifier: HP:0010543
Parent terms: is a Abnormal involuntary eye movements; is a Saccadic oscillation

Genes with this phenotype in their diseases (15):
- KIF1B (kinesin family member 1B): neuroblastoma, susceptibility to, 1 (OMIM:256700)
- MYCN (MYCN proto-oncogene, bHLH transcription factor): Neuroblastoma (ORPHA:635, very rare)
- LIN28B (lin-28 RNA binding posttranscriptional regulator B): Neuroblastoma (ORPHA:635, very rare)
- OSTM1 (osteoclastogenesis associated transmembrane protein 1): Autosomal recessive malignant osteopetrosis (ORPHA:667, very frequent)
- ALK (ALK receptor tyrosine kinase): Neuroblastoma (ORPHA:635, very rare)
- HACE1 (HECT domain and ankyrin repeat containing E3 ubiquitin protein ligase 1): Neuroblastoma (ORPHA:635, very rare)
- PHOX2B (paired like homeobox 2B): Neuroblastoma (ORPHA:635, very rare)
- GBA1 (glucosylceramidase beta 1): Gaucher disease-ophthalmoplegia-cardiovascular calcification syndrome (ORPHA:2072, very rare)
- TCIRG1 (T cell immune regulator 1, ATPase H+ transporting V0 subunit a3): Autosomal recessive malignant osteopetrosis (ORPHA:667, very frequent)
- LMO1 (LIM domain only 1): Neuroblastoma (ORPHA:635, very rare)
- CLCN7 (Cl-/H+ antiporter 7): Autosomal recessive malignant osteopetrosis (ORPHA:667, very frequent)
- FRMD5 (FERM domain containing 5): neurodevelopmental disorder with eye movement abnormalities and ataxia (OMIM:620094, 3/8)
- TNFSF11 (TNF superfamily member 11): Autosomal recessive malignant osteopetrosis (ORPHA:667, very frequent)
- SNX10 (sorting nexin 10): Autosomal recessive malignant osteopetrosis (ORPHA:667, very frequent)
- TMEM240 (transmembrane protein 240): spinocerebellar ataxia type 21 (OMIM:607454, 1/5)
